Organism: Homo sapiens
Source: Harmonizome dataset GO Biological Process Annotations 2025
Set type: biological process
Association: gene-biological process associations from curated gene annotations
Measurement: association by literature curation

Genes (36):
- AGER (advanced glycosylation end-product specific receptor)
- AIF1 (allograft inflammatory factor 1)
- ANO6 (anoctamin 6)
- APP (amyloid beta precursor protein)
- C1QBP (complement C1q binding protein)
- CALR (calreticulin)
- CCL1 (C-C motif chemokine ligand 1)
- CCL5 (C-C motif chemokine ligand 5)
- CCR1 (C-C motif chemokine receptor 1)
- CCR2 (C-C motif chemokine receptor 2)
- CCR6 (C-C motif chemokine receptor 6)
- CCR7 (C-C motif chemokine receptor 7)
- CD47 (CD47 molecule)
- CREB3L4 (cAMP responsive element binding protein 3 like 4)
- CSF1 (colony stimulating factor 1)
- CXCL10 (C-X-C motif chemokine ligand 10)
- CXCL12 (C-X-C motif chemokine ligand 12)
- CXCL17 (C-X-C motif chemokine ligand 17)
- DEFB124 (defensin beta 124)
- DEFB131A (defensin beta 131A)
- FPR2 (formyl peptide receptor 2)
- GAS6 (growth arrest specific 6)
- HMGB1 (high mobility group box 1)
- IL12A (interleukin 12A)
- JAM2 (junctional adhesion molecule 2)
- JAM3 (junctional adhesion molecule 3)
- LGALS3 (galectin 3)
- LGALS9 (galectin 9)
- LGMN (legumain)
- MOSPD2 (motile sperm domain containing 2)
- PLA2G7 (phospholipase A2 group VII)
- RTN4 (reticulon 4)
- S100A14 (S100 calcium binding protein A14)
- S100A7 (S100 calcium binding protein A7)
- SERPINE1 (serpin family E member 1)
- TNF (tumor necrosis factor)

Gene list: positive regulation of mononuclear cell migration
Any process that increases the rate, frequency or extent of mononuclear cell migration. Mononuclear cell migration is the movement of a mononuclear cell within or between different tissues and organs of the body. (Gene Ontology, GO_0071677)
Link: http://amigo.geneontology.org/amigo/term/GO:0071677
